# extrapulmonary tuberculosis

Organism: Danio rerio
Source: Alliance of Genome Resources disease annotations
Evidence codes: IEA electronic annotation

A tuberculosis that occurs at body sites other than the lung.

Associated genes (5):
- zgc:174904 (zgc:174904): implicated via orthology, IEA based on CD209 (Hsa), CLEC4M (Hsa)
- cd209 (CD209 molecule): implicated via orthology, IEA based on CD209 (Hsa)
- cxcl8b.1 (C-X-C motif chemokine ligand 8b, tandem duplicate 1): marker via orthology, IEA based on CXCL8 (Hsa)
- cxcl8b.3 (C-X-C motif chemokine ligand 8b, tandem duplicate 3): marker via orthology, IEA based on CXCL8 (Hsa)
- cxcl8a (C-X-C motif chemokine ligand 8a): marker via orthology, IEA based on CXCL8 (Hsa)

Further genes annotated to more specific terms (15):
ada, ada2a, ada2b, ccl39.6, ccr11.1, ccr2, foxp3a, foxp3b, il1b, il1fma, il4r.1, mmp9, tlr4ba, tnca, tncb

Identifier: DOID:0050598
Parent terms: is a tuberculosis
Child terms with annotated genes: pleural tuberculosis (14); urogenital tuberculosis (1)
